# US10035778, Example 1

Organism: Homo sapiens
Source: Probes & Drugs

Targets (8):
- ITGA8 (integrin subunit alpha 8): biochemical pActivity 8.89
- ITGA5 (integrin subunit alpha 5): biochemical pActivity 8.89
- ITGB8 (integrin subunit beta 8): biochemical pActivity 9.52
- ITGB3 (integrin subunit beta 3): biochemical pActivity 8.64
- ITGB1 (integrin subunit beta 1): biochemical pActivity 9.0
- ITGB5 (integrin subunit beta 5): biochemical pActivity 9.7
- ITGAV (integrin subunit alpha V): biochemical pActivity 8.64
- ITGB6 (integrin subunit beta 6): biochemical pActivity 9.4
